HPO Gene-Disease Associations
Organism: Homo sapiens
Source: Harmonizome
Phenotype-causing gene mutations of human phenotypes from disease knowledgebases

KLHDC8B, MYD88, RMRP (impaired lymphocyte transformation with phytohemagglutinin; Normal peripheral blood lymphocytes, when stimulated by phytohemagglutinin (PHA) are cytotoxic for homologous and heterologous cells but not for autologous cells in monolayer culture. The cytotoxic effect is thought to be indicative of the immunological competence of the lymphocytes. (Human Phenotype Ontology, HP_0003347))
MKKS, TP63 (transverse vaginal septum)
B3GAT3, CHST3, FLNB, SLC35A3 (knee dislocation)
GATA3, HLA-DQB1, HLA-DRB1, IL36RN (psoriasis; A common genetically determined, chronic, inflammatory skin disease characterized by rounded erythematous, dry, scaling patches. The lesions have a predilection for nails, scalp, genitalia, extensor surfaces, and the lumbosacral region. Accelerated epidermopoiesis is considered to be the fundamental pathologic feature in psoriasis. (Experimental Factor Ontology, EFO_0000676))
COX4I2, PGM3, PLCG2, RBM8A (allergy; An immune system disease that is an exaggerated immune response to allergens, such as insect venom, dust mites, pollen, pet dander, drugs or some foods. (Human Disease Ontology, DOID_1205))
F2, GGCX, VKORC1 (reduced prothrombin activity; Decreased activity of coagulation factor II, which is also known as prothrombin. (Human Phenotype Ontology, HP_0012201))
MEN1, TSC1 (hypomelanotic macules; Hypomelanotic macules (ash leaf spots) are white or lighter patches of skin that may appear anywhere on the body and are caused by a lack of melanin. White ash leaf-shaped macules are considered to be characteristic of tuberous sclerosis. (Human Phenotype Ontology, HP_0009719))
AP4E1, EVC, GLI2, RBM10, SLC16A2 (prominent antihelix; The presence of an abnormally prominent antihelix. (Human Phenotype Ontology, HP_0000395))
GABRA1, SCN1A (hemiclonic seizures)
NF1 (lisch nodules; The presence of pigmented, oval and dome-shaped raised hamartomatous nevi of the iris.. (Human Phenotype Ontology, HP_0009737))
EXT1, EXT2 (rib exostoses; Multiple circumscribed bony excrescences located in the ribs. (Human Phenotype Ontology, HP_0000896))
MAOA, PIGL (violent behavior)
TRPS1 (swelling of proximal interphalangeal joints)
GNPTAB (varus deformity of humeral neck)
BMPR1A, PTEN, SMAD4, STK11 (intussusception; OMIM mapping confirmed by DO. [SN]. (Human Disease Ontology, DOID_8446))
GNAQ (choroidal hemangiomata; The presence of multiple hemangiomas in the choroid. These are generally reddish or orange or can have increased pigmentation maiking them difficult to distinguish from choroidal melanomas. (Human Phenotype Ontology, HP_0007872))
CASP10, FAS, FASLG (antineutrophil antibody positivity; The presence of autoantibodies in the serum that react against neutrophils. (Human Phenotype Ontology, HP_0003453))
DICER1, EYA1 (euthyroid goiter; A goiter that is not associated with functional thyroid abnormalities. (Human Phenotype Ontology, HP_0009798))
CFP (dysfunctional alternative complement pathway)
CNBP, DMPK (frontal balding; Absence of hair in the anterior midline and/or parietal areas. (Human Phenotype Ontology, HP_0002292))
SHH (prominent median palatal raphe; Unusual prominence of the median palatal raphe, which is the ridge formed by the fusion of the two plates of the skull that form the hard palate. (Human Phenotype Ontology, HP_0002708))
NHS (supernumerary maxillary incisor; The presence of a supernumerary, i.e., extra, maxillary incisor, either the primary maxillary incisor or the permanent maxillary incisor. (Human Phenotype Ontology, HP_0006332))
SH3TC2 (mononeuropathy)
KIT, SNAI2 (piebaldism; OMIM mapping confirmed by DO. [SN]. (Human Disease Ontology, DOID_3263))
NHS (screwdriver-shaped incisors; An abnormality of morphology of the incisor tooth in which the tooth is shaped like a screwdriver blade, i.e., having a rhomboid shape. (Human Phenotype Ontology, HP_0006346))
CASP10, FAS, FASLG, IGHV4-34, LMNB2 (lymphocytosis; Increase in the number or proportion of lymphocytes in the blood. (Human Phenotype Ontology, HP_0100827))
HCN4, KCNE3, SCN1B, SCN3B (st segment elevation; An electrocardiographic anomaly in which the ST segment is observed to be located superior to the isoelectric line. (Human Phenotype Ontology, HP_0012251))
MGAT2 (midfrontal capillary hemangioma)
COL2A1, NIN, PAPSS2 (lumbar scoliosis)
NEK1 (polysyndactyly of hallux; Combined syndactyly and polydactyly of the great toe. (Human Phenotype Ontology, HP_0005873))
